# renal filtration

Organism: Danio rerio
Source: FishEnrichr library Phenotype GeneRIF Predicted zscore
Set type: genes predicted for the term from their co-expression with genes already linked to it

Genes (109):
ahctf1, ajuba, ambra1b, arf5, aspm, aurka, axin1, bmb, bmp15, buc, ca15b, caprin2, cdc25b, cdc6, cdh1, cdk2, cdt1, cert1a, chd7, cnot8, cnp, crb3a, ctcf, ctnna1, cyp11a1.1,
cyp17a1, ddx39ab, dnmt1, dock1, dtl, dvl2, elavl1a, epcam, esco2, ezh2, fbl, fbxo5, fgfr1a, flii, gdf3, gmnn, gna13a, gspt1l, hcfc1a, hells, hmmr, irag2, itpr3, jmjd6, kif11,
klf2a, lef1, lnx2b, mapk14a, mespaa, mid1ip1l, mkks, mtrex, musk, myh9a, mylipa, myod1, nanog, ncapd2, ncaph, ninl, nsmaf, nucleolin, nus1, pak4, pard6gb, plk1, plxnb2a.1, pou5f3, prmt6,
pwp2h, qkia, rab8a, racgap1, rarab, rbpja, ror2, rrm2, ruvbl2, ryk, sall4, sass6, six1b, slc25a25a, smarca4a, sox11b, sox19b, spns2, ssrp1a, st14a, sulf1, tbp, tdgf1, tjp3, tmprss4a,
tnpo2a, top2a, ttk, ubr3, uhrf1, urb2, vangl2, wnt8a, znf574
